Organism: Homo sapiens
Source: Harmonizome dataset TISSUES Curated Tissue Protein Expression Evidence Scores
Set type: tissue
Association: protein-tissue associations by integrating evidence from manual literature curation
Measurement: association by literature curation

Genes (8):
APCDD1, ELMO2, PUDP, PRMT8, ZNF512, CES4A, IFT88, PRXL2B

Set: neuroepithelial cell
